racemase
Homo sapiens, Harmonizome dataset GeneRIF Biological Term Annotations

Set type: biological term
Association: gene-biological term associations from literature-supported statements describing functions of genes
Measurement: association by literature curation

Genes (11):
- AMACR (alpha-methylacyl-CoA racemase)
- CDX2 (caudal type homeobox 2)
- DAOA (D-amino acid oxidase activator)
- DISC1 (DISC1 scaffold protein)
- FBXO22 (F-box protein 22)
- KRT7 (keratin 7)
- MUC5AC (mucin 5AC, oligomeric mucus/gel-forming)
- NEWENTRY
- PTOV1 (PTOV1 extended AT-hook containing adaptor protein)
- SDS (serine dehydratase)
- SRR (serine racemase)
